# Ectromelia

Organism: Homo sapiens
Source: Rat Genome Database disease ontology annotations
Evidence codes: IAGP association of genotype and phenotype

Gross hypo- or aplasia of one or more long bones of one or more limbs. The concept includes amelia, hemimelia, phocomelia, and sirenomelia.

Genes annotated directly (2):
- CDX2 (caudal type homeobox 2): IAGP from ClinVar PMID:25741868
- WNT3 (Wnt family member 3): IAGP PMID:14872406

Further genes annotated to more specific terms (11):
MED12, TBX4, SMARCA2, KAT6B, SHH, RSPO2, WNT7A, LMBR1, UBE3B, ALG9, ESCO2

Identifier: DOID:9000545
Synonyms: Amelia; Fused Legs and Feet; Hemimelia; Mermaid Malformation; Mermaid Syndrome; Phocomelia
Parent terms: is a Congenital Limb Deformities
Child terms with annotated genes: Ohdo syndrome (4); Laurin-Sandrow syndrome (1); hypoplastic or aplastic tibia with polydactyly (2); Schinzel type phocomelia (1); tetraamelia syndrome (2); Roberts syndrome (1); Absence of Tibia (2); Gillessen-Kaesbach-Nishimura Dysplasia (1); Amelia, Autosomal Recessive (1)
